Compounds and their targets, Probes & Drugs
Organism: Homo sapiens
Each line gives the genes, then the name.

FAAH (biochemical pActivity 5.1); TRPV1 (biochemical pActivity 6.57) -> Arachidonyl serotonin
FAAH (biochemical pActivity 5.16); MAPT (biochemical pActivity 4.75) -> HTS-00798
FAAH (biochemical pActivity 5.18) -> N-(2-iodoethyl)linoleoylamide
FAAH (biochemical pActivity 5.19) -> PD179104
FAAH (biochemical pActivity 5.24) -> PD177449
FAAH (biochemical pActivity 5.24) -> N-(2-iodethyl)arachidonylamide
FAAH (biochemical pActivity 5.24); MGLL (biochemical pActivity 5.0; cellular pActivity 4.7) -> URB602
FAAH (biochemical pActivity 5.2; cellular pActivity 5.2) -> PD241339
FAAH (biochemical pActivity 5.3) -> PD178439
FAAH (biochemical pActivity 5.3) -> PD179031
FAAH (biochemical pActivity 5.3) -> PD179099
FAAH (biochemical pActivity 5.32; cellular pActivity 5.32); MGLL (inhibitor; biochemical pActivity 9.3; cellular pActivity 9.42) -> JJKK-048
FAAH (biochemical pActivity 5.38) -> PD057616
FAAH (biochemical pActivity 5.39) -> PD183703
FAAH (biochemical pActivity 5.4) -> Phenylcarbamic Acid Biphenyl-3-yl Ester
FAAH (biochemical pActivity 5.4) -> PD241541
FAAH (biochemical pActivity 5.4); MGLL (inhibitor; biochemical pActivity 8.95; cellular pActivity 8.84) -> JNJ-42226314
FAAH (biochemical pActivity 5.47); CNR1 (biochemical pActivity 7.17; cellular pActivity 6.6); CNR2 (biochemical pActivity 7.7; cellular pActivity 6.55) -> CB2R/FAAH modulator-2
FAAH (biochemical pActivity 5.51) -> PD184133
FAAH (biochemical pActivity 5.52) -> PD179024
FAAH (biochemical pActivity 5.52) -> PD181008
FAAH (biochemical pActivity 5.59) -> PD180416
FAAH (biochemical pActivity 5.59) -> PD180962
FAAH (biochemical pActivity 5.6); LIG1 (biochemical pActivity 5.6) -> PD184777
FAAH (biochemical pActivity 5.6); MGLL (covalent; biochemical pActivity 8.49) -> PD137787
FAAH (biochemical pActivity 5.66) -> PD241307
FAAH (biochemical pActivity 5.68); CNR2 (biochemical pActivity 7.05); CNR1 (biochemical pActivity 7.24; cellular pActivity 7.22) -> PSNCBAM-1
FAAH (biochemical pActivity 5.7) -> PD241437
FAAH (biochemical pActivity 5.7) -> PD241452
FAAH (biochemical pActivity 5.72); ENPP2 (biochemical pActivity 4.7) -> PD181465
FAAH (biochemical pActivity 5.7; cellular pActivity 7.35) -> PD179071
FAAH (biochemical pActivity 5.8); ENPP2 (biochemical pActivity 4.7) -> PD181350
FAAH (biochemical pActivity 5.85) -> PD178498
FAAH (biochemical pActivity 5.87) -> CAY10570
FAAH (biochemical pActivity 5.89); CA1 (inhibitor; biochemical pActivity 4.94); CA2 (inhibitor; biochemical pActivity 4.75) -> Phenylethane Boronic Acid
FAAH (biochemical pActivity 5.8; cellular pActivity 5.8) -> PD241338
FAAH (biochemical pActivity 5.92) -> PD179105
FAAH (biochemical pActivity 5.92; cellular pActivity 5.1); TSHR (biochemical pActivity 5.2) -> WAY-252352
FAAH (biochemical pActivity 6.0) -> PD181014
FAAH (biochemical pActivity 6.1) -> PD183173
